ceramide 1-phosphate transfer activity (GO:1902388)
Homo sapiens, miEAA, GO Annotations indirect mature

microRNAs (158):
hsa-miR-6813-3p, hsa-miR-373-5p, hsa-miR-4276, hsa-miR-30c-5p, hsa-miR-377-5p, hsa-miR-30c-1-3p, hsa-miR-4691-5p, hsa-miR-764, hsa-miR-129-5p, hsa-miR-4483, hsa-miR-6769a-5p, hsa-miR-6500-3p, hsa-miR-196a-5p, hsa-miR-4701-5p, hsa-miR-335-5p, hsa-miR-6769b-5p, hsa-miR-5000-3p, hsa-miR-8485, hsa-miR-3689d, hsa-miR-92a-3p, hsa-miR-26b-5p, hsa-miR-7847-3p, hsa-miR-204-3p, hsa-let-7f-2-3p, hsa-miR-1273h-3p,
hsa-miR-32-5p, hsa-miR-330-3p, hsa-miR-588, hsa-miR-660-5p, hsa-miR-3122, hsa-miR-548an, hsa-miR-30b-3p, hsa-miR-455-3p, hsa-miR-6516-5p, hsa-miR-4470, hsa-miR-4795-5p, hsa-miR-3663-5p, hsa-miR-484, hsa-let-7b-5p, hsa-miR-3678-3p, hsa-miR-3187-3p, hsa-miR-3689c, hsa-miR-1911-5p, hsa-miR-6780a-5p, hsa-miR-6851-5p, hsa-miR-6766-5p, hsa-miR-6131, hsa-miR-4646-5p, hsa-miR-590-5p, hsa-miR-1297,
hsa-miR-2467-3p, hsa-miR-548as-3p, hsa-miR-4465, hsa-miR-33a-5p, hsa-miR-4755-3p, hsa-miR-6721-5p, hsa-miR-140-5p, hsa-miR-34b-3p, hsa-miR-4728-5p, hsa-miR-6086, hsa-miR-4659b-3p, hsa-miR-149-3p, hsa-miR-6745, hsa-miR-6883-5p, hsa-miR-5011-5p, hsa-miR-6768-3p, hsa-miR-363-5p, hsa-miR-3668, hsa-miR-495-5p, hsa-miR-1468-3p, hsa-miR-1185-1-3p, hsa-miR-21-5p, hsa-miR-5008-5p, hsa-miR-6843-3p, hsa-miR-1305,
hsa-miR-6788-5p, hsa-miR-194-5p, hsa-miR-6842-3p, hsa-miR-4460, hsa-miR-646, hsa-miR-3934-5p, hsa-miR-887-5p, hsa-miR-3689a-3p, hsa-miR-1273h-5p, hsa-miR-4436a, hsa-miR-5196-5p, hsa-miR-6807-5p, hsa-miR-92b-3p, hsa-miR-6718-5p, hsa-miR-382-5p, hsa-miR-362-3p, hsa-miR-6748-5p, hsa-miR-647, hsa-miR-3174, hsa-miR-379-3p, hsa-miR-3614-5p, hsa-miR-5581-3p, hsa-miR-1293, hsa-miR-5681b, hsa-miR-5190,
hsa-miR-6499-3p, hsa-miR-33b-5p, hsa-miR-6513-5p, hsa-miR-515-5p, hsa-miR-372-5p, hsa-miR-8078, hsa-miR-4726-3p, hsa-miR-519e-5p, hsa-miR-6749-3p, hsa-miR-7851-3p, hsa-miR-6756-5p, hsa-miR-329-3p, hsa-miR-660-3p, hsa-miR-4659a-3p, hsa-miR-4484, hsa-miR-548s, hsa-miR-616-5p, hsa-miR-4700-3p, hsa-miR-6779-5p, hsa-miR-26a-5p, hsa-miR-6792-3p, hsa-miR-373-3p, hsa-miR-4435, hsa-miR-203b-5p, hsa-miR-371a-5p,
hsa-miR-3924, hsa-miR-4747-5p, hsa-miR-6785-5p, hsa-miR-629-3p, hsa-miR-4716-5p, hsa-miR-30e-5p, hsa-miR-6799-5p, hsa-miR-212-5p, hsa-miR-125a-3p, hsa-miR-6848-3p, hsa-miR-182-5p, hsa-miR-5697, hsa-miR-640, hsa-miR-7977, hsa-miR-411-3p, hsa-miR-3689b-3p, hsa-miR-5695, hsa-miR-1228-3p, hsa-miR-30c-2-3p, hsa-miR-519d-5p, hsa-miR-490-3p, hsa-miR-1224-3p, hsa-miR-7106-5p, hsa-miR-4778-3p, hsa-miR-1260a,
hsa-miR-1260b, hsa-miR-6875-3p, hsa-miR-3913-5p, hsa-miR-125b-5p, hsa-miR-450a-1-3p, hsa-miR-7852-3p, hsa-miR-371b-5p, hsa-miR-1185-2-3p
